Organism: Danio rerio
Source: Gene Ontology annotations
Aspect: biological process
Evidence codes: IGI genetic interaction; IMP mutant phenotype

Genes annotated directly (3):
- phox2a (paired like homeobox 2A): acts upstream of or within, IMP PMID:10595509
- fgf3 (fibroblast growth factor 3): acts upstream of or within, IGI with ZFIN:ZDB-MRPHLNO-041109-5, ZFIN:ZDB-MRPHLNO-041109-6, ZFIN:ZDB-MRPHLNO-050818-3 PMID:17215310
- fgf8a (fibroblast growth factor 8a): acts upstream of or within, IMP PMID:10595509; IGI with ZFIN:ZDB-MRPHLNO-041109-5, ZFIN:ZDB-MRPHLNO-041109-6, ZFIN:ZDB-MRPHLNO-050818-3 PMID:17215310

GO term: locus ceruleus development
The process whose specific outcome is the progression of the locus ceruleus over time, from its formation to the mature structure. The locus ceruleus is a dense cluster of neurons within the dorsorostral pons. This nucleus is the major location of neurons that release norepinephrine throughout the brain, and is responsible for physiological responses to stress and panic.
Identifier: GO:0021703
Synonyms: locus caeruleus development; locus coeruleus development
Parent terms: is a neural nucleus development; part of pons development
